Set: mir373
Species: Homo sapiens
Database: Harmonizome dataset GeneRIF Biological Term Annotations
Description: microRNA 373. microRNAs (miRNAs) are short (20-24 nt) non-coding RNAs that are involved in post-transcriptional regulation of gene expression in multicellular organisms by affecting both the stability and translation of mRNAs. miRNAs are transcribed by RNA polymerase II as part of capped and polyadenylated primary transcripts (pri-miRNAs) that can be either protein-coding or non-coding. The primary transcript is cleaved by the Drosha ribonuclease III enzyme to produce an approximately 70-nt stem-loop precursor miRNA (pre-miRNA), which is further cleaved by the cytoplasmic Dicer ribonuclease to generate the mature miRNA and antisense miRNA star (miRNA*) products. The mature miRNA is incorporated into a RNA-induced silencing complex (RISC), which recognizes target mRNAs through imperfect base pairing with the miRNA and most commonly results in translational inhibition or destabilization of the target mRNA. The RefSeq represents the predicted microRNA stem-loop. [provided by RefSeq, Sep 2009] (NCBI Entrez Gene Database, 442918)
Set type: biological term
Association: gene-biological term associations from literature-supported statements describing functions of genes
Measurement: association by literature curation

Genes (16):
- CDC6 (cell division cycle 6)
- CDH1 (cadherin 1)
- CDK2 (cyclin dependent kinase 2)
- CREB1 (cAMP responsive element binding protein 1)
- CUL4B (cullin 4B)
- IRAK2 (interleukin 1 receptor associated kinase 2)
- LAMP1 (lysosome associated membrane protein 1)
- LATS2 (large tumor suppressor kinase 2)
- MBD2 (methyl-CpG binding domain protein 2)
- MIR10B (microRNA 10b)
- MIR373 (microRNA 373)
- PPP6C (protein phosphatase 6 catalytic subunit)
- RABEP1 (rabaptin, RAB GTPase binding effector protein 1)
- SLC39A4 (solute carrier family 39 member 4)
- TGFB1 (transforming growth factor beta 1)
- TXNIP (thioredoxin interacting protein)
